T-natural killer, Heart
Mus musculus, singleCellBase

Papers: Dynamic Interstitial Cell Responseduring Myocardial Infarction PredictsResilience to Rupture in Genetically Diverse Mouse
Tissue: Heart

Markers, PMID 32130914 (3):
Nkg7, Ms4a4b, Gzma
